Organism: Homo sapiens
Source: Enrichr library PFOCR Pathways 2023
Set type: genes read from a pathway figure of a published paper
Resource: https://pfocr.wikipathways.org/

Genes (9):
- BAD (BCL2 associated agonist of cell death)
- BCL2 (BCL2 apoptosis regulator)
- CDK2 (cyclin dependent kinase 2)
- FOXA1 (forkhead box A1)
- FOXO3 (forkhead box O3)
- KMT2D (lysine methyltransferase 2D)
- MYC (MYC proto-oncogene, bHLH transcription factor)
- PBX1 (PBX homeobox 1)
- SGK1 (serum/glucocorticoid regulated kinase 1)

Gene set: PMC5876695 F6
Study: PMC5876695
